URI1 (URI1 prefoldin like chaperone)
Homo sapiens, TFLink, small- and large-scale evidence

Targets (1):
- AR (androgen receptor)
